Organism: Homo sapiens
Source: Enrichr library Rare Diseases AutoRIF ARCHS4 Predictions
Set type: genes associated with a disease
Resource: https://amp.pharm.mssm.edu/geneshot/

Genes (200):
SERPINF2, A1CF, PON1, HMGCS2, F5, SLC22A1, C4B, APOC1, AMDHD1, DPYS, C4A, APOF, RGN, APOC2, HPX, ADH6, HPR, CYP4F2, RRBP1, FABP1, HPD, POR, GLYCTK, UGT2B10, CFHR2,
SEMA4G, BAAT, CFHR3, HAO1, CYP2C18, ACSM2B, EHHADH, SLCO1B1, HSD17B6, ASGR2, FMO5, CYP4A11, AGT, FGL1, EPHX1, HABP2, AFM, C9, MST1P2, AOX1, CFH, TAT, TDO2, TMPRSS6, ORM1,
ANG, F9, INHBC, ASGR1, GYS2, MASP2, SERPINA7, PCK2, PLG, ABCG5, TFR2, C3, F11, ACSM2A, ARG1, ORM2, PGLYRP2, C4B_2, HAO2, ITIH4, SLC17A4, ACOT12, F2, HYAL1, APOC3,
SEC16B, ADH4, CYP2A6, CP, SLC38A3, RP4-608O15.3, PIPOX, SLC22A7, ENTPD5, UGT1A3, SLC2A2, ASL, NR1I2, CYP2C9, LPA, ABCG8, ACOX2, PCK1, TM4SF5, SERPINA10, ITIH1, OTC, CYP2B6, ANGPTL3, AMBP,
UGT1A4, C4BPA, APOH, HRG, SLC25A47, CFHR4, SERPINC1, UGT2B4, APCS, GNMT, APOM, UGT2B7, C3P1, AGXT2, TF, TMEM176A, ALB, PLGLB2, ALDH4A1, C6, GC, FGB, CFHR5, RP5-966M1.6, ADH1C,
SERPINA4, NAT2, GJB1, HP, MLXIPL, ITIH2, SERPINA3, SLC27A2, RBP5, VTN, ACSM5, C8A, ABCC6, SERPINA1, SLC28A1, GCKR, SARDH, CYP8B1, F12, G6PC1, ABCB11, CYP2E1, CFB, GBP7, SLC39A14,
MAT1A, UROC1, AADAC, SERPINA11, NR1H4, FMO3, KNG1, CFHR1, PRODH2, MTND4P20, C2orf72, C2, HGD, F13B, SDS, F7, RBP4, MBL2, MST1, ABCB4, SERPINA5, SAA4, BHMT2, ADH1A, CYP4A22,
CPB2, AGXT, APOA2, CYP2D6, FTCD, ITIH3, PAH, APOC4-APOC2, SLC10A1, PROC, HNF4A, SELENOP, SERPIND1, BHMT, AKR1C4, CYP2C8, C8B, APOA5, HGFAC, FGG, CFI, C5, CES1, FGA, HPN

Gene set: Biliary hypoplasia
